Relations of Homo sapiens SOCS2 in MSigDB transcription factor motif sets, through Pathway Commons

SOCS2 has its expression controlled by ARNT; CEBPB; ESR1; ESRRA; HSF1; LEF1; MAZ; MYB; MYC; NR1H4; PAX2; PITX2; RORA; SP1; SREBF1; STAT5A [PMID 27423467]; STAT5B [PMID 27423467]; ZEB1.